GLI3 is processed to GLI3R by the proteasome
Homo sapiens, miEAA, miRPathDB Reactome mature

microRNAs (12):
hsa-miR-100-5p, hsa-miR-186-5p, hsa-miR-324-5p, hsa-miR-331-3p, hsa-miR-346, hsa-miR-378a-3p, hsa-miR-488-3p, hsa-miR-493-3p, hsa-miR-615-3p, hsa-miR-651-3p, hsa-miR-653-5p, hsa-miR-92a-3p
